Gene list: GOCC_RIBONUCLEOPROTEIN_GRANULE
Species: Mus musculus
Database: MSigDB 2026.2.Mm, GO cellular component
Description: ribonucleoprotein granule
Exact source: GO:0035770

Members (815):
Timm50, Kpna2, Hspb3, Srsf3, Csnk1a1, Ptprh, Dach1, Hnrnpm, Pla2g6, Rps4x, Ago4, Serpinb1a, Mbd4, Thap7, Zfp821, Tnrc6a, Smg1, Mapk14, Cep112, Ang6, Zfp473, Alyref2, Pin1rt1, Dhx9, Hspa1a,
Ddx4, Psme4, Clk2, Prrc2b, Cd274, Radx, Palb2, Dhx15, Lmna, Acin1, Trim25, Nbdy, Vcp, Igf2bp1, S100a11, Ddx3x, Apobec3, Rbfox1, Cygb, Tdpoz4, Rreb1, Ar, Rbbp6, Igf2bp2, Lsm10,
Mocs2, Serpinb13, Tardbp, Rbm4b, Smndc1, Lpxn, Arc, Sf3a3, Pabpn1, Helz2, Thoc3, G3bp1, Smn1, Scarna8, Sirt7, Rbm15b, Tnrc6c, Thoc1, Gm23119, Rpl6, Gtsf1, Sprtn, Spopfm3, Foxo4, Dusp11,
Rp9, Rad18, Ehmt2, Pabpc1, Phf7, Ppig, Scarna3b, Gm22387, Wrn, Psma6, Pabpc6, Eif4a3, Tdrd7, Phax, Arih1, Ddx25, Prpf40b, Ghr, Rab11fip5, Xpo1, Brd1, Uhmk1, Rpusd4, Nrip1, Mapt,
Zc3h12a, Rbm39, Ak6, Chrna3, Ppp4r3b, Pak2, Nhp2, Samd4b, Asz1, Gm26347, Zc3h13, Rpl28, Tgs1, Slc25a54, Endov, Treml1, Crnkl1, Hipk2, Prpf8, Cdk13, Plcb1, Pias1, Ifi211, Sde2, Cbll1,
Patl1, Il16, Ina, Fam193b, Mir23a, Alyreffm3, Ddx39a, Eif4a1, Cdc25c, Prcc, Gpatch2, Isg20, Rad54l2, Ndc80, Fxr2, Tcf15, Apex1, Zfp638, Fastk, Srsf10, Tbxa2r, Apbb1, Thrap3, Hdac5, Gm25058,
Gm26183, Ang2, Ogg1, Mef2c, Zc3h12b, Fev, Larp1, Ctsh, Smc5, Top1, Igf2bp3, Hif1a, Smu1, Rbm11, Shfl, Garre1, Hbp1, Nsl1, Gm25624, Mrtfb, Hsf4, Zfand1, Ell3, Eif4enif1, Wbp4,
Thoc2, Fastkd2, Ctr9, Trim21, Mcrip1, Dcp1a, Prpf31, Fmr1, Pin1, Fibp, Ybx1, Gm26489, H1f4, Sqstm1, Lin28a, Tial1, Kif3c, Zar1l, Ik, Eapp, Ppp1cc, Dgkb, Ddx42, Hspb6, Helz,
Casc3, Prkaa2, Prkaa1, Rbm4, Cnot2, Ubash3a, Rexo4, Npat, Rbm10, Lhpp, Rsrc1, Zpr1, Btbd1, Pias3, Srsf9, Srsf11, Iqch, Trim30c, Tia1, Cdc34, Tmem237, Setd1a, Angel2, Cnot8, Atpaf2,
Meox2, Gcnt1, Abitram, Gemin4, Noc3l, Cby1, Spop, Inppl1, Ankrd34c, Hnrnpk, Gm23105, Nono, Gatad2b, Sgk1, Samd4, Afdn, Iqgap1, Nfkbiz, Gm22728, Ifi204, Gm22767, Dkc1, Rc3h2, Srsf7, Pdx1,
Rbm15, Slc39a2, Rbm8a2, Cdc5lrt9, Akap17b, Fyttd1, Dyrk1a, Ncl, Gcat, Rbm8a, Tdrd1, Smc4, Henmt1, Topors, Exd1, Virma, Larp4, Chd5, Dcp1b, Srsf1, Tdpoz8, Psmc2, Nop58, Rnf113a2, Sf3a2,
Nr1h4, Snrpg, Gm23505, Gm25913, Gtf2h4, Gm24143, Eif4e, Hax1, Mapk9, Edc4, Cnot7, Usp5, Glis2, Srek1, Prrc2c, Edc3, Sart3, Nanos3, Prkaca, Gli3, Rbpms, Gsc, Piwil1, Ccdc85c, Gatad2a,
Cpeb1, Atoh8, Luc7l2, Usp36, Lsm1, Sncaip, Cry2, Rpgrip1l, Eif4g1, Snrpn, Nme8, Rufy1, Ptbp1, Zfp36l1, Parn, Ago3, Gm25967, Rps6, Mbd1, Cma1, Srsf2, Eif4ebp2, Ctsg, Exo5, Gm25388,
Tcim, Cdc5l, Sart1, Mov10, Dgkz, Ilrun, Fancg, Akap8l, Serpinb1c, Rplp0, Eaf1, Hmbox1, Atp6v0a1, Upf1, Arl6ip4, Psmc3, Rmi2, Nampt, Celf1, Hnrnpu, Hdac4, Mcrip2, Aff2, Prpf6, Sgo1,
Dhx30, Gm24289, Ice2, Exosc7, Rbm25, Rnf113a1, Zc3h11a, Ppp6r2, Srrm1, Heca, Lsm4, Tnrc6b, Magoh, Sf3b2, Piwil4, Ago2, Vrk1, Dyrk3, Srsf4, Sarnp, Ring1, Klf15, Rfxap, Ddx39b, Ap5z1,
Poli, Tuba1a, Pum2, Sry, Lsm14b, Zfp830, Mns1, Kpnb1, Snrpa1, Ewsr1, Srp54c, Pskh1, Nr4a1, Ythdc1, Scaper, Pou4f2, Snrnp40, Scarna13, U2af1l4, Slu7, Zfp106, Toe1, Cir1, Nxf1, Sdcbp2,
Syne1, Ssb, Ppp1r16b, Limk1, Ago1, Dzip1, Ppp1r8, Cop1, Nfatc4, Rdm1, Ncapg2, Cactin, Kif22, Ruvbl1, Tdrkh, Sf3b1, Hsbp1, Atxn2, Fam184a, Morf4l1, Rc3h1, Garin3, Arhgap18, Slc34a1, Pacsin2,
Wbp11, Rnf135, Trim71, Ang5, Nup43, Trim30d, Ythdf3, Srsf6, Uspl1, Tdrd9, Smurf2, Snurf, Tap2, Prx, Taf5l, Cdk11b, Rnf34, Hoxa6, Pip5k1a, Hspa1b, Gtf2h2, Dync2li1, H2ax, Gar1, Stau1,
Aipl1, Grsf1, Bcas2, Aagab, Pomp, Gm24644, Mov10l1, U2af2, Ythdc2, Fam107a, Parp12, Lsm14a, Tut4, Rsbn1l, Lsm3, Ppie, Dync1i1, Stk19, Tbrg4, Tdpoz1, Surf2, Sf3a1, Syf2, Alyreffm1, Rock2,
Ppih, Trip12, Smg7, Fam76b, Gm23557, Snrnp70, Thoc7, Smg5, Cwc22rt3, Prrc2a, Alkbh5, Zfp446, Gabpb1, Wt1, Adar, Jade1, Lsm6, Bcl6, Shb, Dazap2, Myocd, Adgrd1, Epor, Dgkq, Pan2,
Cnot1, Tubb5, Pnrc2, Gm25492, Gm24718, Plrg1, Gm22433, Tkt, Coil, Cdyl, Cdc5lrt8, Cxxc1, Hsf1, Thoc6, Luc7l3, Dcps, Oip5, Unc45a, Pum1, Snrpb2, Nanos2, Prpf40a, Nxf3, Hikeshi, Banp,
Sap30bp, Spopfm2, Maml2, Scnm1, Mobp, Wrap53, Zbtb18, Fbxl4, Gigyf2, Nsun2, Mex3a, Rtel1, Gm22944, Hnrnpab, Serpinb1b, Baz2a, Hnrnpa2b1, Chtop, Mecom, Ndufb1, Pan3, Prpf4b, Ppp4r3a, Eif4a3l2, Mir3069,
Nr0b1, Nr3c1, Ang, Rbm27, Poldip3, Fastkd3, Fastkd1, Fam76a, Rptor, Dhx36, Phf5a, Eloa, Ddx46, Snw1, Son, Gm23386, Kmt2e, Mettl3, Zfp217, Cdk9, Bard1, Bcl11a, Wtap, Ddx1, Sel1l2,
Carmil1, Pnn, Basp1, Tcf12, Gadd45a, Pkp1, Psma2, Tdpoz2, Srpk1, Ascc3, Eif4a3l1, Fbll1, Vps72, Ddx6, Eif2s1, Eid1, Kif5a, Rock1, Zbtb16, Nynrin, Sap18, Zc3h12d, Khsrp, Usp3, Cacnb4,
Elavl1, Cdk12, Trim30a, Bnip3l, Dcp2, Tert, Hoxd10, Abhd17a, Zc3h12c, Sfpq, Hnrnpa3, Grb7, Limd1, Litaf, Gm23751, Eif4e2, Cirbp, Api5, Rnps1, Nxf2, Ddx19a, Brd2, Htt, Slc28a1, Cops4,
Epas1, Isy1, Ascc1, Ubap2l, Clock, Tmem179b, Kazn, Nop10, Zfp36, Cnot9, Aicda, Pqbp1, Snrpc, Cdk2, Ccnl1, Akap17a, Ell, Gm25443, Rac1, Cdc34b, Bmal1, Hipk1, Caprin1, Wtip, Marcks,
Alyref, Sfmbt2, Nudt21, Pcbp1, Nsrp1, Plag1, Rbm20, E2f7, Stau2, Wac, Rpusd3, Zcchc12, Nuggc, Nr4a2, Itpkc, Tdrd6, Trub2, Srsf5, Tdpoz5, Prpf4, Nek6, Prpf18, Pnisr, Nrde2, Ang4,
Il15, Ep400, Cd2bp2, Cdc42, G3bp2, Prpf19, Tcp11l2, Upf2, Msl1, Mfsd2a, Smc6, Qki, Fbl, Pasd1, Kat6a, Sympk, Tenm1, Kmt5b, Patl2, Hif3a, Atxn2l, Bclaf1, Myh1, Pabpc2, Nufip2,
Ogfod1, Npm1, Mir1843a, Cwc25, Esx1, Prpf3, Mael, Tut1, Trim5, Cwc22, Cbx4, Noct, Ice1, Frg1, Scarna3a, Dnajc11, U2af1, Xrn1, Grk5, Hnrnpl, Fam118b, Atf4, Zar1, Ccnl2, Dis3l2,
Znfx1, Erbin, Mtrex, Scarna17, Ascc2, Actb, Khnyn, Fto, C9orf72, Fxr1, Nr2f6, Maml3, Rbm14, Nxt1, Srpk2, Ncbp3, Nolc1, Zc3h18, Pias2, Trim12c, Dennd1b, Eif3b, Etaa1, Rchy1, Grcc10,
Prkn, Ythdf2, Cbx2, S100pbp, Pspc1, Msx2, Setd1b, Ckap5, Mex3b, Eaf2, Larp4b, Mbnl1, Piwil2, Mir1843b, Sumo1, Gm23442, Hinfp, Ckap4, Psma4, Carhsp1, Lsg1, Tdrd5, Ythdf1, Cnot3, Bpi,
Fastkd5, Ddx28, Btbd2, Tfip11, Trim69, Adamts4, Cwc15, Cdc40, Ddx3y, Cramp1, Ush1g, Zc3h14, Pabpc4, Csde1, Maml1, Srp54a, Srrm2, Cpsf6, Ddx5, Zc3h8, Gli2, Sap130, Hspb7, Hp1bp3, Eftud2,
Pabpc1l, Bclaf3, Polr2d, D1Pas1, Rbpms2, Gm22442, Bmp2k, Ylpm1, Ajuba, Arglu1, Habp4, Tdpoz3, Ddx17, Pabpc4l, Hexim2
